# resistance to chemicals: increased (bile salt)

Organism: Candida albicans SC5314
Source: Candida Genome Database phenotype annotations

Genes whose perturbation gives this phenotype (1):
- FLO8 (Flo8p): gain of function, homozygous diploid, classical genetics PMID:39486612

Parent terms: is a resistance to chemicals: increased
